Pathway: Transcriptional Regulation by E2F6
Species: Rattus norvegicus
Database: Reactome, Enrichment Map gene sets
Identifier: 10186861
Note: members projected from human orthologs

Genes (24):
- Mga (MAX dimerization protein MGA)
- Phc3 (polyhomeotic homolog 3)
- Tfdp1 (transcription factor Dp-1)
- Suz12 (SUZ12 polycomb repressive complex 2 subunit)
- Phc1 (polyhomeotic homolog 1)
- Rnf2 (ring finger protein 2)
- Pcgf2 (polycomb group ring finger 2)
- Cbx3 (chromobox 3)
- Ehmt2 (euchromatic histone lysine methyltransferase 2)
- Rybp (RING1 and YY1 binding protein)
- Ezh2 (enhancer of zeste 2 polycomb repressive complex 2 subunit)
- Ehmt1 (euchromatic histone lysine methyltransferase 1)
- Tfdp2 (transcription factor Dp-2)
- Rbbp7 (RB binding protein 7, chromatin remodeling factor)
- Bmi1 (BMI1 proto-oncogene, polycomb ring finger)
- E2f6 (E2F transcription factor 6)
- Chek1 (checkpoint kinase 1)
- Ring1 (ring finger protein 1)
- Eed (embryonic ectoderm development)
- L3mbtl2 (L3MBTL histone methyl-lysine binding protein 2)
- Max (MYC associated transcriptional regulator X)
- Epc1 (enhancer of polycomb 1)
- Pcgf6 (polycomb group ring finger 6)
- Yaf2 (YY1 associated factor 2)
